Organism: Rattus norvegicus
Source: Rat Genome Database, Mammalian Phenotype annotations

Genes whose perturbation gives this phenotype (51):
- Abcc8 (ATP binding cassette subfamily C member 8): PMID:30616503
- Angptl8 (angiopoietin-like 8): PMID:30042156
- Atp7b (ATPase copper transporting beta): PMID:17303181
- Bdnf (brain-derived neurotrophic factor): PMID:23583595
- Bmal1 (basic helix-loop-helix ARNT like 1): PMID:32306766
- Brca2 (BRCA2, DNA repair associated): PMID:12754522
- Bscl2 (BSCL2 lipid droplet biogenesis associated, seipin): PMID:25934999
- Cftr (CF transmembrane conductance regulator): PMID:31942562; PMID:29190650
- Clcn6 (Cl-/H+ antiporter 6): PMID:24006081
- Cntnap2 (contactin associated protein 2): PMID:30126973
- Col4a5 (collagen type IV alpha 5 chain): PMID:34675305
- Cplx1 (complexin 1): PMID:31875236
- Csf1r (colony stimulating factor 1 receptor): PMID:30249809
- Ctns (cystinosin, lysosomal cystine transporter): PMID:35695380
- Dmd (dystrophin): PMID:25005781; PMID:25310701
- Dpp4 (dipeptidylpeptidase 4): PMID:14568317
- Drd1 (dopamine receptor D1): PMID:27483345
- Dyrk1a (dual specificity tyrosine phosphorylation regulated kinase 1A): PMID:28266534
- Edaradd (EDAR associated via death domain): PMID:15829729
- Fah (fumarylacetoacetate hydrolase): PMID:27510266
- Fmr1 (fragile X messenger ribonucleoprotein 1): PMID:35328827
- Galt (galactose-1-phosphate uridylyltransferase): PMID:37776278; PMID:31845342
- Ghrh (growth hormone releasing hormone): PMID:40474491
- Ghsr (growth hormone secretagogue receptor): PMID:12045256; PMID:29453460
- Gla (galactosidase, alpha): PMID:29979634
- Gpr162 (G protein-coupled receptor 162): PMID:26827797
- Hsd11b2 (hydroxysteroid 11-beta dehydrogenase 2): PMID:26077568
- Insr (insulin receptor): PMID:19017805
- Kcnj1 (potassium inwardly-rectifying channel, subfamily J, member 1): PMID:23753405
- Kcnj16 (potassium inwardly-rectifying channel, subfamily J, member 16): PMID:28931751
- Kcnq1 (potassium voltage-gated channel subfamily Q member 1): PMID:16368876
- Mecp2 (methyl CpG binding protein 2): PMID:27313794
- Myh7b (myosin heavy chain 7B): PMID:32207065
- Nlgn3 (neuroligin 3): PMID:28958035; PMID:24773431
- Nppa (natriuretic peptide A): PMID:24006081
- Nppc (natriuretic peptide C): PMID:29566041
- Npy (neuropeptide Y): PMID:27461754
- Nr1i3 (nuclear receptor subfamily 1, group I, member 3): PMID:28716828
- Nr4a1 (nuclear receptor subfamily 4, group A, member 1): PMID:24722447
- Nrxn1 (neurexin 1): PMID:25420124
- Pclo (piccolo (presynaptic cytomatrix protein)): PMID:31074746
- Plod1 (procollagen-lysine, 2-oxoglutarate 5-dioxygenase 1): PMID:24006081
- Prkdc (protein kinase, DNA-activated, catalytic subunit): PMID:22981234; PMID:30485360
- Prkg2 (protein kinase cGMP-dependent 2): PMID:19149413
- Ren (renin): PMID:21242461
- Tg (thyroglobulin): PMID:11089535; PMID:10760744
- Tmem67 (transmembrane protein 67): PMID:30705305; PMID:15052665
- Tp53 (tumor protein p53): PMID:28834365
- Trpc6 (transient receptor potential cation channel, subfamily C, member 6): PMID:29923767
- Wwox (WW domain-containing oxidoreductase): PMID:19500159; PMID:18676360
- Zbtb16 (zinc finger and BTB domain containing 16): PMID:28396530

Further genes annotated to more specific terms (6):
Adgrl3, Apc, Lamp2, Lpin1, Ugt1a1, Wfs1

Phenotype: decreased body weight
lower than normal average weight
Identifier: MP:0001262
Synonyms: decreased weight; low body weight; reduced body weight; reduced weight
Parent terms: is a abnormal body weight; is a decreased body size; is a decreased total tissue mass
Child terms with annotated genes: weight loss (4); slow postnatal weight gain (5)
